PMC3224649-1471-2105-11-43-S4.XLS-SAPK JK-Unnamed 0 MAPK9
Homo sapiens, Enrichr library Rummagene kinases

Study: PMC3224649
Set type: gene sets mined from supplementary tables of open-access papers
Resource: https://rummagene.com/

Genes (26):
CRK CRKL DUSP8 FADD GAB1 GADD45A GRB2 HNRNPK IRS1 JUN LCK MAP3K1 MAP3K13 MAP3K2 MAP3K20 MAP3K3 MAP3K4 MAP3K5 MAP4K1 MAPK8 NFATC3 SHC1 TAB1 TRADD TRAF2
XYLT2
